Organism: Homo sapiens
Source: miEAA, miRTarBase mature

microRNAs (9):
hsa-miR-6783-5p, hsa-miR-19a-3p, hsa-miR-873-5p, hsa-miR-17-3p, hsa-miR-6824-5p, hsa-miR-135b-3p, hsa-miR-26b-5p, hsa-miR-19b-3p, hsa-miR-140-3p

microRNA set: ZNF423
